GO term: 5'-3' RNA polymerase activity
Species: Drosophila melanogaster
Database: Gene Ontology annotations
Description: Catalysis of the reaction: nucleoside triphosphate + RNA(n) = diphosphate + RNA(n+1); the synthesis of RNA from ribonucleotide triphosphates in the presence of a nucleic acid template, via extension of the 3'-end.
Identifier: GO:0034062
Parent terms: is a RNA polymerase activity
Child terms with annotated genes: DNA-directed RNA polymerase activity (20)
Aspect: molecular function
Evidence codes: IEA electronic annotation; ISS sequence or structural similarity

Genes annotated directly (1):
- Polr1B (RNA polymerase I subunit B): enables, ISS; IEA

Genes annotated directly: enables, IEA (5):
- Polr2A (RNA polymerase II subunit A)
- Polr3B (RNA polymerase III subunit B)
- Polr1A (RNA polymerase I subunit A)
- Polr2B (RNA polymerase II subunit B)
- Polr3A (RNA polymerase III subunit A)

Further genes annotated to more specific terms (14):
- Polr1C (RNA polymerase I and III subunit C)
- Polr1D (RNA polymerase I and III subunit D)
- Polr1H (RNA polymerase I subunit H)
- Polr2C (RNA polymerase II subunit C)
- Polr2E (RNA polymerase II, I and III subunit E)
- Polr2F (RNA polymerase II, I and III subunit F)
- Polr2H (RNA polymerase II, I and III subunit H)
- Polr2I (RNA polymerase II subunit I)
- Polr2J (RNA polymerase II subunit J)
- Polr2K (RNA polymerase II, I and III subunit K)
- Polr2L (RNA polymerase II, I and III subunit L)
- Polr3K (RNA polymerase III subunit K)
- PolrMT (RNA polymerase mitochondrial)
- Prim1 (DNA primase subunit 1)
